Disease: Recurrent genital herpes simplex
Species: Homo sapiens
Database: DisGeNET, all sources
UMLS: C1274323
Class: Disease or Syndrome

Score below 0.1, mostly text-mined (9):
- APOE (apolipoprotein E)
- ACKR1 (atypical chemokine receptor 1 (Duffy blood group))
- IGHG3 (immunoglobulin heavy constant gamma 3 (G3m marker))
- MBL2 (mannose binding lectin 2)
- RPS23 (ribosomal protein S23)
- RRM2 (ribonucleotide reductase regulatory subunit M2)
- ERVW-1 (endogenous retrovirus group W member 1, envelope)
- ERVK-6 (endogenous retrovirus group K member 6, envelope)
- ERVK-20 (endogenous retrovirus group K member 20)
